Organism: Homo sapiens
Source: Harmonizome dataset DISEASES Text-mining Gene-Disease Association Evidence Scores 2025
Set type: disease
Association: gene-disease associations from automated text-mining of biomedical literature
Measurement: association by text-mining

Genes (180):
TNFRSF8, BCL6, BCL2, LOC102723407, MYC, CD5, PTPRC, PAX5, CD79A, CD68, TP53, ALK, NPM1, CASP3, MLLT10, FUT4, MME, CD19, RHOH, CR2, SPN, CD4, CD34, CD1E, CD8A,
CASP9, CD1B, CD1A, ANXA5, CD1D, BAX, UCHL1, TNF, SERPINA1, CD1C, TIA1, AKT1, CYCS, NCAM1, CCND1, BCL2L1, CD22, IRF4, ACTB, IL2, IL6, REL, DNTT, CDKN2A, CD2,
PDLIM7, PXDN, PXDNL, XG, ITGAX, CASP8, CD163, MCL1, CD79B, SDC1, ABL1, HSP90AA1, IFNG, CD33, STAT3, CD7, HSP90AB1, GAPDH, IL4, NFKB1, PHYH, PICALM, CD38, MPO, SCAPER,
KIT, CR1, NOTCH1, JUN, SERPINA3, ALB, CDK4, JAG1, B2M, IL1B, HDAC9, SH3BGRL3, CD40, FSCN1, FAS, LTAP1, NFKBIA, CD44, MTOR, B3GAT1, FLT3, CD274, ATIC, CCND3, CSF2,
ZPR1, ANPEP, MDM2, MALT1, CDKN1B, ASPG, PARP1, CXCL8, IL10, FCGR3A, GZMB, PIK3CA, CD99, EGFR, POU2AF1, PIK3CG, BCR, BIRC5, PIK3CD, TFG, CD207, JMJD7-PLA2G4B, PCNA, SRC, LCK,
PIK3CB, JAK2, PTEN, HSPA4, STAT5B, TP63, CARD11, JAG2, CD86, SIRPB1, ICAM1, TGFB1, IGLL5, CD99L2, ATM, DNMT3A, PTPN1, SH2D1A, EGF, CD80, ITGAM, PECAM1, AICDA, PRDM1, IL3,
TCL1B, PMAIP1, SPHK2, RARA, PRF1, BTK, FCER2, ERBB2, KMT2A, MMP9, DLL1, TFRC, GCSAM, PTGS2, CCNL2, CCL2, DLL3, FASLG, FCGR3B, ITGB2, RHOXF2, APAF1, CDK2, CSF3, MAPK3,
CSF1, ATR, STAT5A, CDKN1A, PDCD1LG2

Gene set: Reticulosarcoma
OMIM mapping confirmed by DO. [SN]. (Human Disease Ontology, DOID_8538)
